# SU-11652

Organism: Homo sapiens
Source: DGIdb

Targets (4):
- FGFR1 (fibroblast growth factor receptor 1): inhibitor; GuideToPharmacology
- KDR (kinase insert domain receptor): inhibitor; GuideToPharmacology
- KIT (KIT proto-oncogene, receptor tyrosine kinase): inhibitor; GuideToPharmacology
- PDGFRB (platelet derived growth factor receptor beta): inhibitor; GuideToPharmacology
